Organism: Mus musculus
Source: miEAA, MNDR precursor

microRNAs (1):
mmu-mir-192

microRNA set: Esophageal cancer
